CoA hydrolase activity (GO:0016289)
Caenorhabditis elegans, WormEnrichr library GO Molecular Function AutoRIF Predicted zscore

Set type: genes predicted for the term from their co-expression with genes already linked to it

Genes (200):
abts-4, acs-16, B0205.12, B0496.11, B0507.7, B0563.5, C01B9.4, C01F6.14, C06A12.19, C07B5.8, C07H6.2, C15A11.2, C16D9.9, C17C3.24, C18A3.10, C18B2.3, C24A8.5, C25F9.16, C33C12.4, C34C12.8, C37A5.11, C39B10.3, C41G7.8, C43C3.4, C45G9.12,
C54D1.7, C54E10.6, cal-1, col-55, coq-5, cox-14, cps-6, cuc-1, cul-6, D1005.5, D1086.8, D2096.7, dap-3, dbd-12, dhod-1, dlc-2, dlc-3, dnj-9, dph-3, dph-5, dpm-1, EGAP2.2, F01F1.3, F08A8.5, F09E5.3,
F10G2.1, F13D11.3, F14B8.4, F15D4.6, F17C11.6, F19G12.9, F20D12.12, F23C8.14, F23D12.7, F28H1.4, F33C8.4, F33H2.6, F35C5.1, F36F2.1, F37A8.1, F37H8.6, F39H2.3, F41B4.3, F41B5.1, F41B5.12, F42A10.9, F42H10.6, F44E2.9, F44G4.6, F45E12.5,
F47G9.6, F49F1.14, F52H2.3, F53B6.13, F54D5.17, F55H12.2, F59B10.6, fahd-1, fbxa-144, fbxa-150, fbxa-34, fbxa-64, gcsh-2, gex-4, gldi-1, gst-43, H12D21.10, hrg-4, iars-1, immp-1, ins-27, K05F1.10, K06A9.3, K08D8.12, K10C3.5,
K11H3.5, M04B2.4, M04C9.3, mif-4, mppa-1, mpst-1, mrpl-16, mrpl-21, mrpl-35, mrpl-36, mrpl-39, mrpl-4, mrpl-46, mrpl-47, mrpl-49, mrps-12, mrps-15, mrps-18B, mrps-18C, mrps-23, mrps-27, mrps-30, mtrf-1L, mtss-1, natb-1,
ndua-2, nfs-1, nssp-17, nssp-20, nssp-47, nssp-48, nssp-78, nuo-6, oig-2, oig-4, pbo-1, pfn-3, phy-3, pin-2, pugs-1, R05D7.2, R07E4.3, R12C12.7, R144.12, R186.8, rpc-2, rpl-30, rpl-39, sco-1, scrm-4,
skr-3, snai-1, srw-86, sulp-3, T01G5.8, T04C4.3, T08B2.4, T11B7.2, T19C4.24, T20D4.10, T20D4.11, T20D4.7, T23G11.11, T26H5.11, T28A11.16, taco-1, tag-272, tag-348, tin-13, tin-44, tin-9.1, ttr-8, ubl-5, urm-1, vars-1,
W02A2.9, W04G3.13, Y116A8B.4, Y116A8C.27, Y34F4.3, Y37H2A.16, Y41D4A.6, Y43F8B.11, Y45F10D.7, Y45F3A.1, Y50D4A.10, Y50D4A.5, Y54E5A.5, Y55F3BR.10, Y60A3A.23, Y60A9.1, Y66A7A.7, Y66H1A.8, Y67D8C.22, Y68A4A.12, Y6E2A.5, Y73B3A.7, ZC334.13, ZK177.3, ZK177.9
